polycystic kidney disease 7
Drosophila melanogaster, Alliance of Genome Resources disease annotations

A autosomal dominant polycystic kidney disease characterized by the development of small kidney cysts and renal interstitial fibrosis causing adult-onset progressive loss of kidney function leading to end-stage kidney disease after around 60 years of age that has material basis in heterozygous mutation in the ALG5 gene on chromosome 13q13.

Identifier: DOID:0060952
Synonyms: ALG5-RELATED DISORDER; PKD7
Parent terms: is a autosomal dominant polycystic kidney disease
Evidence codes: IEA electronic annotation

Associated genes (1):
- wol (wollknaeuel): implicated via orthology, IEA based on ALG5 (Hsa)
